Organism: Mus musculus
Source: miEAA, GO Annotations indirect mature

microRNAs (6):
mmu-let-7b-5p, mmu-miR-149-5p, mmu-miR-150-5p, mmu-miR-29a-3p, mmu-miR-29b-1-5p, mmu-miR-31-5p

microRNA set: metanephric glomerular mesangial cell proliferation involved in metanephros development (GO:0072262)
